CASZ1 (castor zinc finger 1)
Homo sapiens, ChIP-Atlas target genes

Method: ChIP-seq peaks within 1 kb of the transcription start site, averaged over public experiments; at most 1,000 genes are listed

Genes ranked by mean peak score (1000):
MTRNR2L2, MTRNR2L8, GALM, SPATC1L, COX16, NUF2, ITGB3BP, EFCAB7, QTRT2, EIF3F, CCDC191, CLASP2, VTA1, NMBR, CCNG2, PIH1D2, NKAPD1, MTBP, MRPL13, RNF139, EPHB4, IFT56, SLC12A9, MTF2, NME1-NME2,
NME1, SSBP1, ZNF394, TBL1X, ZMPSTE24, KDM3A, PEX3, ADAT2, SSBP2, RNF115, POLR3C, RPS7, GBA1, UBN2, EYA1, GSN, UBB, HSPE1-MOB4, HSPE1, HSPD1, TBC1D19, ZNF106, KLHDC10, IPO4, EIF3E,
CCDC59, GPATCH4, AP3S2, RBBP5, LRP12, ALG10B, RAD51AP2, INTS12, GSTCD, TSLIG3B, N4BP2L2, MKRN3, NUTM1, NOP10, FRA10AC1, HUS1, ZBTB40, EXOSC8, USP30, COMMD2, WDR11, ING3, CFAP418, MED23, ST7,
TIMM9, KIAA0586, WBP1L, ZNF165, FZD1, METTL18, KRR1, FIRRM, KIF6, DNTTIP2, CENPH, PUS10, PEX13, RRN3, DNAJC2, LSM5, FAM149B1, ECD, RAPGEF2, SIRT4, MRPL44, CLTC, TRMT10C, ALG5, WDR36,
WDHD1, SOCS4, YJU2, METTL9, RACGAP1, C2CD5, TNPO3, SCYL3, POLDIP3, MRPS31, DSTYK, CCNI, SLC33A1, EPM2A, SEMA3A, ALG10, JMJD1C, TYW3, CRYZ, GTF2H4, POLR3E, PRKAB2, CHD1L, XAB2, VPS13B,
SMG7, MRPS18C, HELQ, GTF2H2C_2, GTF2H2C, RNF6, PPIP5K2, GIN1, RFX7, MTIF2, CCDC88A, NBPF1, RAB14, ABLIM1, ZBTB45, THAP10, LRRC49, MEF2C, SUPT7L, SLC4A1AP, POLR1F, MSS51, FAM227B, DTWD1, CRNKL1,
CFAP61, FASTKD4, SUGCT, MRPL1, MPLKIP, NCAM1, ATF7IP, STK17A, SHPRH, SEC22B, TTC21B, MAGOHB, CANT1, ITFG2, SF3A3, POLG, IGF2BP3, DMAP1, CAPS2, LZTFL1, PUM3, PCNP, TNFRSF19, SMC3, CHD2,
SEC16B, MNAT1, COPS4, CSTPP1, USPL1, HMGB1, NSA2, HIKESHI, GFM2, CC2D2A, RP1L1, UQCC6, SYTL2, PAXBP1, INO80C, AJUBA, NDUFAF5, ESF1, TNPO1, CBFA2T2, TMEM209, SPAG16, BBS10, RFC3, NUDCD3,
MITD1, NDUFC2-KCTD14, NDUFC2, NDUFAF1, NDUFA5, RAD51AP1, FERRY3, PEX2, CDC42EP3, RRP15, UBQLN1, GALK2, EHBP1, COPS2, PPP1R3D, FAM217B, MIA3, H2BC18, EPC1, CGGBP1, C3orf38, FBXO11, HIF1AN, CFAP69, TMEM259,
DDX18, CMSS1, SELENOH, UFC1, TATDN3, NSL1, TSEN15, PIKFYVE, PPP6R1, GTF3C3, INKA2, DDX20, COX7A2, CRB1, THAP9, SEC31A, SETDB1, C20orf141, KEAP1, FLRT3, ZNF668, TMEM45B, ZBED11, SMG8, BMS1,
TCF4, OR51T1, VPS50, HEPACAM2, SPDL1, NDUFA9, ARHGAP5, AKAP3, CCAR2, ZBED5, ZNF609, SDHAF3, VAMP4, ELF1, DNAH7, KLHL20, RNPC3, PYROXD1, GTPBP10, H4C15, H4C14, FAM133B, SLC18A1, RNF187, RBM28,
STX16, SCFD1, KNL1, STX18, EXOC5, AP5M1, PSMA1, HNRNPA1L2, USP47, MYCBP2, EIF1AD, BANF1, ZAR1L, MRPS14, FBXO8, CEP44, BRCA2, SF3B5, CCDC77, CDCA7, SMG5, FBXO30, ZDHHC6, VTI1A, SPATA9,
RHOBTB3, H4C11, FNDC3A, WBP4, TIPRL, LUC7L2, FMC1-LUC7L2, FMC1, EIF4A2, GTF2H2, ISY1-RAB43, ISY1, ZNF408, ARHGAP1, MED27, SNRPB, ZNF846, ELAVL4, PRMT5, KDM5A, ARL6, FSIP1, SLC24A1, INTS14, ZNF830,
SECISBP2L, PHC1, CCT6B, UTP3, PAFAH2, MBIP, NDUFS4, DCP1B, CREBL2, SCN7A, NPHP1, MTERF1, COPS3, CCSER1, H4C5, ARNT, LSM8, HDAC8, GABARAP, SULF1, PSMC2, VGLL4, TRMT5, SLC38A6, NSUN3,
DHFR2, CACYBP, TNRC6A, RPL37, SAP30BP, RECQL5, PROSER1, NHLRC3, CBLL1, MDM4, U2SURP, MAPK14, FAM135A, CDK12, SCP2, POLR2J3, NDUFS7, DR1, ALKBH3, MTHFD2L, DPY19L4, P2RY6, AQR, SRFBP1, SPATA17,
GPATCH2, SCNM1, NR2F1, LYSMD1, TDRD3, BET1, SHOC2, ITPRIP, BBIP1, ZFP91, LPXN, DHX8, CALM2, NME7, NCAPD2, MRPL51, LRP6, GRPEL2, DMTF1, BLZF1, GTF2B, ACVR1, TSC1, RPF1, GFI1B,
ZNF302, ANKRD1, PALLD, CREB3L2, IFT38, C1D, C10orf88, SRSF7, MRPL48, WASHC2A, TRIM23, TRAPPC13, SHLD3, POLR2M, EIF3H, WFDC3, TMEM242, DNTTIP1, WDPCP, RPS29, MDH1, GABPB1, CDK5RAP1, MTMR9, MRPS16,
FBXO48, APLF, EMC4, ATP5MC3, PRRC2C, OTUD7B, GOLPH3L, PEAK1, HMG20A, FANCL, NUP42, SNAI2, RPL27, ARB2A, ATAD2, ZCCHC4, INTS10, RBL1, RABGAP1L, SLF2, ILF2, SEPTIN7, TOR1AIP1, SNRPB2, NDE1,
MARF1, BDP1, UCHL5, RO60, POT1, B3GALT2, RPL38, B3GALNT2, CWF19L1, ADGRL2, TTC5, NUCKS1, ABHD2, SLF1, KIAA0825, KAT7, FUZ, CACNA2D1, NUFIP2, NHLRC2, MED4, EBAG9, DCLRE1A, H4C12, AGBL3,
BTRC, ADGRL1, UBE3B, RMND1, MYL12A, BBX, DCPH1, ZNF285CP, NEMF, SRBD1, EXOSC9, TBPL1, STARD3NL, PMPCB, CEP162, NUP107, HPS5, GTF2H1, AKR1B1, RTN4, GORAB, DCAF10, ZC3HC1, SREK1IP1, CWC27,
C6orf89, WDR75, TRMO, TIMM10, HMGN4, EVI5L, C12orf57, CREM, POLR3A, DRG2, CCDC146, HDX, FAN1, SUGT1, RASGRP3, NOL8, CENPP, NPEPL1, GPAM, ZNF335, SEM1, CSTF2T, CLDN12, TRIP4, RGR,
FHL2, ARL14EP, DAB2IP, ATG16L1, WDR83OS, WDR83, ANAPC5, TOGARAM1, RNF146, KLHL28, ZNF2, ZBED8L, CETN3, ZSCAN30, TXNDC9, EIF5B, ZNF491, TFPT, PRPF31, UBA5, RBM25, PLEKHD1, HDAC9, ACAD11, TRAPPC4,
TAF13, RPS25, COX7C, TACO1, POMZP3, DHX16, BCAS2, RPL21, MRPL17, NUDT15, ZBED8, MEF2A, POLR3B, PLCB4, TCF12, RTTN, CNOT4, XRN2, XPC, LSM3, GDAP1, MRPS33, H4C8, RTRAF, INTS7,
DTL, ZNF227, NECAP1, IFTAP, UBLCP1, DTNA, CCDC71L, PRKCSH, ODAD3, MFAP3, HOMER1, FAM114A2, SENP1, PFKM, ZNF780A, RBM48, PEX1, CCN2, UBC, SMIM30, SMIM10L1, PRH1-TAS2R14, HIPK1, HFM1, CIPC,
CDK5RAP2, AP1G1, AMBRA1, SOX6, DDX5, SACM1L, RPTOR, ORC5, DZIP3, CIP2A, TIA1, TBC1D30, GNS, ZNF426, UTP25, UFD1, DCP1A, CDC45, SLC35A1, TBC1D4, AFG2A, NUDT6, NFE2L2, AFAP1, NR1H3,
IFT46, CDC7, ACP2, TMLHE, TMEM248, STAT3, SPRY3, ATF6, PBK, PCDHA8, FBXW7, COPS7A, ZNF518A, TPH2, WASHC2C, APOLD1, SIPA1L1, RBM23, GMFB, BAZ2B, AURKAIP1, YAE1, SBDS, GARS1, CHGB,
ZDHHC5, TYW1B, RPL35A, NSUN6, NR1H2, NOP16, MARS1, DRC9, HIGD2A, GATAD1, ATG14, ARHGAP9, PGGT1B, BDNF, SUCO, PIGBOS1, PIGB, FEM1A, REXO4, PAK1IP1, C6orf52, SRSF1, HINT3, SNRPD3, RSL24D1,
PPWD1, GUCD1, CENPK, ZNF266, ZC3H15, TEFM, SRI, LTA4H, KIFAP3, CEP120, AIG1, UIMC1, NUDCD1, ZKSCAN3, TOMM70, LNP1, LDAH, HMGCS1, RHOJ, CCAR1, USP37, TSPAN12, PJA2, MYPN, INTS9,
HMBOX1, CNOT9, CCZ1B, RIMBP2, PALB2, DCTN5, CCDC97, AKAP11, XRCC4, TMEM167A, SMIM15, NCSTN, LSG1, COPA, ARF6, THAP5, KIAA1586, DNAJB9, WDR74, TSPAN19, LRRIQ1, RPS8, MED13, ANKRD18B, METTL1,
EEF1AKMT3, BNIP1, MRPL19, THY1, SMARCD2, RPS12, MMAA, EIF2D, DNAJC16, ZBBX, LCA5, COA6, ZRANB2, PEMT, NFIB, SF3B6, HIBCH, FBXO34, FAM228B, SIN3B, GTF3C5, CXCL8, C1orf105, ZNF331, TTI2,
THG1L, SPRED1, PON2, CENPF, CCT7, ARHGAP24, CSNK1A1, RCAN1, POLD3, PDE4DIP, MKLN1, FCF1, ZNG1E, AREL1, WDR77, VPS72, TTC1, ATP5PB, VPS45, ZNF484, TNNT2, BBS9, TMEM106B, DPH5, CSTF1,
AURKA, AMACR, EXOC4, TMTC3, STXBP4, SKAP2, LNPEP, COX11, CEP290, ZSCAN26, SMIM26, ZNG1C, TFAM, DUS4L-BCAP29, DUS4L, COG5, SEMA3D, LRRIQ3, H4C4, FPGT-TNNI3K, FPGT, DDX11, SLC44A1, NDUFB3, MMP26,
INO80B, HYCC2, DUSP6, BAZ2A, NSUN4, DARS2, CENPL, SKIC3, RHOBTB1, CCDC182, ARSK, PREPL, HBP1, CAMKMT, ATP10D, IFT70A, TMEM161B, NOTCH2NLC, GFM1, TXLNB, KDM1A, COA1, ADNP, TCTN3, GOLGA3,
RPL22L1, TSLIG2, AP3B1, RASA1, LOC101928764, ITGB8, UBOX5, MCL1, MAP3K7, LYSMD3, FASTKD5, WNK1, YIPF2, TIMM29, MTR, CCNL1, AXDND1, ZBTB11, IFT70B, SIRT6, REV3L, MTA3, KCNG3, FNTB, DDX50,
CFAP298-TCP10L, CFAP298, CDK8, ANKRD24, UCHL1, SVOP, PARP2, BRIX1, RPS20, PRPF18, PPIL3, NIF3L1, DPYD, ZNHIT6, ZC3H6, NCOA7, TMA16, RMDN2, RESF1, RBBP6, DTD2, CCNT1, TPR, TAF1A, SLC35A4,
PPP1R21, ODR4, BEST3, APBB3, ZGRF1, MBTPS2, LRRC17, LARP7, IFRD1, DNAJC25-GNG10, DNAJC25, TRIP6, PPIG, MVB12A, CHD8, CHCHD3, STAT1, SFR1, RLF, PLS1, NDUFS3, KBTBD4, CTR9, CCNH, CCNB1IP1,
BOD1L1, TTC9, STRN3, RIOK2, LMBR1, GRWD1, CTNND1, AP4S1, AHCYL2, VPS33A, THBS1, DERA, DDX1, CROT, KANSL1L, FNIP2, ATOSA, ADIPOR2, PYGO1, MATCAP2, RLIG1, ANLN, ADAMTS6, ELAC2, DBF4B,
SVIL, RBM7, C11orf71, IQCF6, ATR, ZBTB18, VPS29, RAD9B, PLEKHM3, ADAR, SMC4, SDR39U1, IFT80, RIMOC1, ACTA2, TUT1, PHIP, TSC22D4, SEPSECS, PCLO, NVL, NFYC, MRPL16, MAN2C1, CEP128,
CDC5L, TAF2, MEIG1, KANSL3, IFIT3, CUL2, ZNF143, TNC, PIGL, RECQL, GOLT1B, FH, UEVLD, S100A2, RINT1, NEK2, IVNS1ABP, DBR1, ZFC3H1, THAP2, TDP2, FRMD3, ACOT13, RPL5, GAR1,
CTHRC1, TMCO1, RBIS, CCDC90B, TRDMT1, TANK, PHYHIPL, PCDH15, MARCHF7, ARID5B, SYS1, RPS27L, MFAP4, CSTF3, TMEM69, SUPT16H, SLC25A51, GNPDA2, ARHGAP19, PDE7A, LMO1, DNAJC24, DCDC1, CLASP1, ZSCAN25
